Organism: Homo sapiens
Source: miEAA, MNDR precursor

microRNAs (502):
hsa-let-7a-1, hsa-let-7a-2, hsa-let-7a-3, hsa-let-7b, hsa-let-7c, hsa-let-7d, hsa-let-7e, hsa-let-7f-1, hsa-let-7f-2, hsa-let-7g, hsa-let-7i, hsa-mir-1-1, hsa-mir-1-2, hsa-mir-100, hsa-mir-101-1, hsa-mir-101-2, hsa-mir-103a-1, hsa-mir-103a-2, hsa-mir-103b-1, hsa-mir-103b-2, hsa-mir-105-1, hsa-mir-105-2, hsa-mir-106a, hsa-mir-106b, hsa-mir-107,
hsa-mir-10a, hsa-mir-10b, hsa-mir-1179, hsa-mir-1183, hsa-mir-1202, hsa-mir-1207, hsa-mir-122, hsa-mir-1224, hsa-mir-1227, hsa-mir-1228, hsa-mir-1229, hsa-mir-1231, hsa-mir-1233-1, hsa-mir-1233-2, hsa-mir-1234, hsa-mir-124-1, hsa-mir-124-2, hsa-mir-124-3, hsa-mir-1245a, hsa-mir-1245b, hsa-mir-1246, hsa-mir-1249, hsa-mir-1256, hsa-mir-1258, hsa-mir-125a,
hsa-mir-125b-1, hsa-mir-125b-2, hsa-mir-126, hsa-mir-1260a, hsa-mir-1266, hsa-mir-127, hsa-mir-1271, hsa-mir-1273c, hsa-mir-1275, hsa-mir-128-1, hsa-mir-128-2, hsa-mir-1285-1, hsa-mir-1285-2, hsa-mir-1286, hsa-mir-129-1, hsa-mir-129-2, hsa-mir-1290, hsa-mir-1293, hsa-mir-1296, hsa-mir-1297, hsa-mir-1299, hsa-mir-1301, hsa-mir-1302-1, hsa-mir-1302-2, hsa-mir-1302-3,
hsa-mir-1302-4, hsa-mir-1302-5, hsa-mir-1302-6, hsa-mir-1302-7, hsa-mir-1302-8, hsa-mir-1305, hsa-mir-130a, hsa-mir-130b, hsa-mir-132, hsa-mir-1322, hsa-mir-1323, hsa-mir-133a-1, hsa-mir-133a-2, hsa-mir-133b, hsa-mir-134, hsa-mir-135a-1, hsa-mir-135a-2, hsa-mir-135b, hsa-mir-136, hsa-mir-138-1, hsa-mir-138-2, hsa-mir-139, hsa-mir-140, hsa-mir-141, hsa-mir-142,
hsa-mir-143, hsa-mir-144, hsa-mir-145, hsa-mir-1469, hsa-mir-146a, hsa-mir-146b, hsa-mir-1471, hsa-mir-147a, hsa-mir-147b, hsa-mir-148a, hsa-mir-148b, hsa-mir-149, hsa-mir-150, hsa-mir-151a, hsa-mir-151b, hsa-mir-152, hsa-mir-153-1, hsa-mir-153-2, hsa-mir-154, hsa-mir-155, hsa-mir-15a, hsa-mir-15b, hsa-mir-16-1, hsa-mir-16-2, hsa-mir-17,
hsa-mir-181a-1, hsa-mir-181a-2, hsa-mir-181b-1, hsa-mir-181b-2, hsa-mir-181c, hsa-mir-181d, hsa-mir-182, hsa-mir-1827, hsa-mir-183, hsa-mir-185, hsa-mir-186, hsa-mir-187, hsa-mir-188, hsa-mir-18a, hsa-mir-18b, hsa-mir-1909, hsa-mir-190a, hsa-mir-191, hsa-mir-1915, hsa-mir-192, hsa-mir-193a, hsa-mir-193b, hsa-mir-194-1, hsa-mir-194-2, hsa-mir-195,
hsa-mir-196a-1, hsa-mir-196a-2, hsa-mir-196b, hsa-mir-197, hsa-mir-198, hsa-mir-199a-1, hsa-mir-199a-2, hsa-mir-199b, hsa-mir-19a, hsa-mir-19b-1, hsa-mir-19b-2, hsa-mir-200a, hsa-mir-200b, hsa-mir-200c, hsa-mir-202, hsa-mir-204, hsa-mir-205, hsa-mir-208a, hsa-mir-208b, hsa-mir-20a, hsa-mir-20b, hsa-mir-21, hsa-mir-210, hsa-mir-211, hsa-mir-2110,
hsa-mir-212, hsa-mir-214, hsa-mir-215, hsa-mir-216a, hsa-mir-216b, hsa-mir-217, hsa-mir-218-1, hsa-mir-218-2, hsa-mir-22, hsa-mir-221, hsa-mir-222, hsa-mir-223, hsa-mir-224, hsa-mir-2355, hsa-mir-23a, hsa-mir-23b, hsa-mir-24-1, hsa-mir-24-2, hsa-mir-25, hsa-mir-26a-1, hsa-mir-26a-2, hsa-mir-26b, hsa-mir-27a, hsa-mir-27b, hsa-mir-28,
hsa-mir-2861, hsa-mir-296, hsa-mir-298, hsa-mir-299, hsa-mir-29a, hsa-mir-29b-1, hsa-mir-29b-2, hsa-mir-29c, hsa-mir-300, hsa-mir-301a, hsa-mir-301b, hsa-mir-302a, hsa-mir-302b, hsa-mir-302c, hsa-mir-302d, hsa-mir-302e, hsa-mir-302f, hsa-mir-30a, hsa-mir-30b, hsa-mir-30c-1, hsa-mir-30c-2, hsa-mir-30d, hsa-mir-30e, hsa-mir-31, hsa-mir-3130-1,
hsa-mir-3130-2, hsa-mir-3148, hsa-mir-3151, hsa-mir-3163, hsa-mir-3179-1, hsa-mir-3179-2, hsa-mir-3179-3, hsa-mir-3186, hsa-mir-3196, hsa-mir-32, hsa-mir-320a, hsa-mir-320b-1, hsa-mir-320b-2, hsa-mir-320c-1, hsa-mir-320c-2, hsa-mir-320d-1, hsa-mir-320d-2, hsa-mir-320e, hsa-mir-323a, hsa-mir-323b, hsa-mir-324, hsa-mir-325, hsa-mir-328, hsa-mir-329-1, hsa-mir-329-2,
hsa-mir-330, hsa-mir-331, hsa-mir-335, hsa-mir-337, hsa-mir-338, hsa-mir-339, hsa-mir-33a, hsa-mir-33b, hsa-mir-340, hsa-mir-342, hsa-mir-345, hsa-mir-346, hsa-mir-34a, hsa-mir-34b, hsa-mir-34c, hsa-mir-361, hsa-mir-362, hsa-mir-363, hsa-mir-365a, hsa-mir-365b, hsa-mir-367, hsa-mir-369, hsa-mir-370, hsa-mir-371a, hsa-mir-372,
hsa-mir-373, hsa-mir-374a, hsa-mir-374b, hsa-mir-375, hsa-mir-376a-1, hsa-mir-376a-2, hsa-mir-376b, hsa-mir-376c, hsa-mir-377, hsa-mir-378a, hsa-mir-378b, hsa-mir-378c, hsa-mir-378d-1, hsa-mir-378d-2, hsa-mir-378e, hsa-mir-378f, hsa-mir-378g, hsa-mir-378h, hsa-mir-378i, hsa-mir-379, hsa-mir-381, hsa-mir-382, hsa-mir-383, hsa-mir-384, hsa-mir-3940,
hsa-mir-409, hsa-mir-410, hsa-mir-411, hsa-mir-421, hsa-mir-423, hsa-mir-424, hsa-mir-425, hsa-mir-4257, hsa-mir-4306, hsa-mir-431, hsa-mir-432, hsa-mir-433, hsa-mir-448, hsa-mir-449a, hsa-mir-449b, hsa-mir-449c, hsa-mir-450a-1, hsa-mir-450a-2, hsa-mir-450b, hsa-mir-451a, hsa-mir-451b, hsa-mir-452, hsa-mir-454, hsa-mir-455, hsa-mir-483,
hsa-mir-484, hsa-mir-485, hsa-mir-487a, hsa-mir-487b, hsa-mir-488, hsa-mir-489, hsa-mir-490, hsa-mir-491, hsa-mir-492, hsa-mir-493, hsa-mir-494, hsa-mir-495, hsa-mir-497, hsa-mir-498, hsa-mir-499a, hsa-mir-499b, hsa-mir-500a, hsa-mir-500b, hsa-mir-501, hsa-mir-502, hsa-mir-503, hsa-mir-504, hsa-mir-505, hsa-mir-506, hsa-mir-508,
hsa-mir-509-1, hsa-mir-509-2, hsa-mir-509-3, hsa-mir-510, hsa-mir-512-1, hsa-mir-512-2, hsa-mir-513a-1, hsa-mir-513a-2, hsa-mir-513b, hsa-mir-513c, hsa-mir-514a-1, hsa-mir-514a-2, hsa-mir-514a-3, hsa-mir-515-1, hsa-mir-515-2, hsa-mir-516a-1, hsa-mir-516a-2, hsa-mir-516b-1, hsa-mir-516b-2, hsa-mir-517a, hsa-mir-517c, hsa-mir-518a-1, hsa-mir-518a-2, hsa-mir-518b, hsa-mir-518c,
hsa-mir-518e, hsa-mir-518f, hsa-mir-519a-1, hsa-mir-519a-2, hsa-mir-519b, hsa-mir-519c, hsa-mir-519d, hsa-mir-519e, hsa-mir-520a, hsa-mir-520b, hsa-mir-520c, hsa-mir-520d, hsa-mir-520e, hsa-mir-520f, hsa-mir-520g, hsa-mir-520h, hsa-mir-521-1, hsa-mir-521-2, hsa-mir-522, hsa-mir-523, hsa-mir-524, hsa-mir-525, hsa-mir-526a-1, hsa-mir-526a-2, hsa-mir-526b,
hsa-mir-527, hsa-mir-532, hsa-mir-539, hsa-mir-542, hsa-mir-544a, hsa-mir-544b, hsa-mir-548a-1, hsa-mir-548a-2, hsa-mir-548a-3, hsa-mir-548b, hsa-mir-548c, hsa-mir-548d-1, hsa-mir-548d-2, hsa-mir-550a-1, hsa-mir-550a-2, hsa-mir-550a-3, hsa-mir-550b-1, hsa-mir-550b-2, hsa-mir-552, hsa-mir-557, hsa-mir-561, hsa-mir-564, hsa-mir-567, hsa-mir-569, hsa-mir-570,
hsa-mir-571, hsa-mir-574, hsa-mir-575, hsa-mir-577, hsa-mir-583, hsa-mir-584, hsa-mir-590, hsa-mir-591, hsa-mir-593, hsa-mir-595, hsa-mir-596, hsa-mir-598, hsa-mir-599, hsa-mir-602, hsa-mir-605, hsa-mir-608, hsa-mir-610, hsa-mir-614, hsa-mir-615, hsa-mir-616, hsa-mir-621, hsa-mir-624, hsa-mir-625, hsa-mir-628, hsa-mir-629,
hsa-mir-632, hsa-mir-640, hsa-mir-642a, hsa-mir-642b, hsa-mir-646, hsa-mir-647, hsa-mir-648, hsa-mir-650, hsa-mir-652, hsa-mir-655, hsa-mir-658, hsa-mir-659, hsa-mir-660, hsa-mir-661, hsa-mir-663a, hsa-mir-668, hsa-mir-671, hsa-mir-675, hsa-mir-7-1, hsa-mir-7-2, hsa-mir-7-3, hsa-mir-708, hsa-mir-711, hsa-mir-718, hsa-mir-744,
hsa-mir-758, hsa-mir-760, hsa-mir-765, hsa-mir-766, hsa-mir-767, hsa-mir-873, hsa-mir-874, hsa-mir-885, hsa-mir-9-1, hsa-mir-9-2, hsa-mir-9-3, hsa-mir-922, hsa-mir-92a-1, hsa-mir-92a-2, hsa-mir-92b, hsa-mir-93, hsa-mir-933, hsa-mir-941-1, hsa-mir-941-3, hsa-mir-941-4, hsa-mir-942, hsa-mir-944, hsa-mir-95, hsa-mir-96, hsa-mir-98,
hsa-mir-99a, hsa-mir-99b

microRNA set: Pituitary adenoma
